microRNA set: integral component of presynaptic membrane
Species: Mus musculus
Database: miEAA, miRPathDB GO Cellular component mature

microRNAs (5):
- mmu-miR-1983
- mmu-miR-1b-3p
- mmu-miR-3097-5p
- mmu-miR-412-3p
- mmu-miR-471-3p
